PDGFC
Homo sapiens, miEAA, NPInter mature

microRNAs (34):
hsa-miR-1236-3p, hsa-miR-1265, hsa-miR-1284, hsa-miR-141-3p, hsa-miR-142-3p, hsa-miR-148b-3p, hsa-miR-183-3p, hsa-miR-202-3p, hsa-miR-2117, hsa-miR-22-3p, hsa-miR-224-3p, hsa-miR-297, hsa-miR-298, hsa-miR-300, hsa-miR-3121-3p, hsa-miR-3161, hsa-miR-3168, hsa-miR-3171, hsa-miR-361-3p, hsa-miR-374a-3p, hsa-miR-381-3p, hsa-miR-4252, hsa-miR-4273, hsa-miR-497-3p, hsa-miR-499a-3p,
hsa-miR-506-3p, hsa-miR-522-3p, hsa-miR-539-5p, hsa-miR-577, hsa-miR-590-3p, hsa-miR-595, hsa-miR-615-3p, hsa-miR-675-3p, hsa-miR-877-3p
